cellular detoxification of hydrogen peroxide
Schizosaccharomyces pombe, Gene Ontology annotations

Any process that reduces or removes the toxicity of hydrogen peroxide in a cell. These include transport of hydrogen peroxide away from sensitive areas and to compartments or complexes whose purpose is sequestration.

Identifier: GO:0061692
Parent terms: is a detoxification of hydrogen peroxide; is a cellular oxidant detoxification; part of cellular response to hydrogen peroxide
Aspect: biological process
Evidence codes: IC inferred by curator; IDA direct assay; IMP mutant phenotype

Genes annotated directly (6):
- bcp1 (thioredoxin peroxidase): involved in, IC
- but1 (thioredoxin family protein But1): involved in, IMP PMID:17530441
- ctt1 (catalase A): involved in, IMP PMID:24521463
- trx1 (thioredoxin Trx1): involved in, IC
- gpx1 (H2O2 scavenger glutathione peroxidase Gpx1): involved in, IDA PMID:18162174
- tpx1 (thioredoxin peroxidase Tpx1): involved in, IMP PMID:24521463
